Organism: Homo sapiens
Source: Probes & Drugs

Targets (7):
- CYP1A2 (cytochrome P450 family 1 subfamily A member 2): biochemical pActivity 4.8
- CYP2C19 (cytochrome P450 family 2 subfamily C member 19): biochemical pActivity 5.5
- CYP2C9 (cytochrome P450 family 2 subfamily C member 9): biochemical pActivity 5.55
- CYP2D6 (cytochrome P450 family 2 subfamily D member 6 (gene/pseudogene)): biochemical pActivity 4.5
- CYP3A4 (cytochrome P450 family 3 subfamily A member 4): biochemical pActivity 4.95
- GAA (alpha glucosidase): biochemical pActivity 4.3
- TSHR (thyroid stimulating hormone receptor): biochemical pActivity 4.5

Compound: WAY-624511
